# peptidyl-serine dephosphorylation

Organism: Rattus norvegicus
Source: Gene Ontology annotations
Aspect: biological process
Evidence codes: ISS sequence or structural similarity

The removal of phosphoric residues from peptidyl-O-phospho-L-serine to form peptidyl-serine.

Genes annotated directly (2):
- Dusp1 (dual specificity phosphatase 1): involved in, ISS
- Ppp5c (protein phosphatase 5, catalytic subunit): involved in, ISS

Identifier: GO:0070262
Parent terms: is a protein dephosphorylation
